# Neuron-generating progenitor cell, Brain

Organism: Mus musculus
Source: CellMarker 2.0
Tissue: Brain
Condition: normal

Marker genes (1):
- Btg2 (BTG anti-proliferation factor 2): experiment (PMID 32758425)

Papers: A Widespread Neurogenic Potential of Neocortical Astrocytes Is Induced by Injury. Cell stem cell 2020 (PMID 32758425)
